RNU5B-1 related neurodevelopmental disorder with seizures and joint laxity
Homo sapiens, GenCC gene-disease validity submissions

Identifier: MONDO:1060179

Genes (1):
- RNU5B-1 (RNA, U5B small nuclear 1): strong (autosomal dominant, ClinGen) PMID:34276781 PMID:40379786
